Organism: Homo sapiens
Source: Harmonizome dataset GO Biological Process Annotations 2015
Set type: biological process

Genes (108):
- AGT (angiotensinogen)
- AKAP9 (A-kinase anchoring protein 9)
- AKT1 (AKT serine/threonine kinase 1)
- ANGPT1 (angiopoietin 1)
- ARAF (A-Raf proto-oncogene, serine/threonine kinase)
- ARRB1 (arrestin beta 1)
- ARRB2 (arrestin beta 2)
- ATP2B4 (ATPase plasma membrane Ca2+ transporting 4)
- AVP (arginine vasopressin)
- AXIN1 (axin 1)
- BAG4 (BAG cochaperone 4)
- BAK1 (BCL2 antagonist/killer 1)
- BAX (BCL2 associated X, apoptosis regulator)
- BCAR3 (BCAR3 adaptor protein, NSP family member)
- BCL2 (BCL2 apoptosis regulator)
- BDKRB2 (bradykinin receptor B2)
- BDNF (brain derived neurotrophic factor)
- BRAF (B-Raf proto-oncogene, serine/threonine kinase)
- CAB39 (calcium binding protein 39)
- CAMK1 (calcium/calmodulin dependent protein kinase I)
- CAPRIN2 (caprin family member 2)
- CAV1 (caveolin 1)
- CD44 (CD44 molecule (IN blood group))
- CDC42 (cell division cycle 42)
- CNKSR3 (CNKSR family member 3)
- CREBL2 (cAMP responsive element binding protein like 2)
- CSF3 (colony stimulating factor 3)
- DDIT4 (DNA damage inducible transcript 4)
- DKK1 (dickkopf Wnt signaling pathway inhibitor 1)
- DMD (dystrophin)
- DMTN (dematin actin binding protein)
- DOCK7 (dedicator of cytokinesis 7)
- FNIP1 (folliculin interacting protein 1)
- FNIP2 (folliculin interacting protein 2)
- GAS6 (growth arrest specific 6)
- GCG (glucagon)
- GPD1L (glycerol-3-phosphate dehydrogenase 1 like)
- GSK3A (glycogen synthase kinase 3 alpha)
- GSK3B (glycogen synthase kinase 3 beta)
- HAX1 (HCLS1 associated protein X-1)
- HRC (histidine rich calcium binding protein)
- IFNA10 (interferon alpha 10)
- IFNA14 (interferon alpha 14)
- IFNA16 (interferon alpha 16)
- IFNA17 (interferon alpha 17)
- IFNA21 (interferon alpha 21)
- IFNA4 (interferon alpha 4)
- IFNA5 (interferon alpha 5)
- IFNA6 (interferon alpha 6)
- IFNA7 (interferon alpha 7)
- IFNA8 (interferon alpha 8)
- IFNB1 (interferon beta 1)
- IFNE (interferon epsilon)
- IFNG (interferon gamma)
- IFNK (interferon kappa)
- IFNW1 (interferon omega 1)
- IL11 (interleukin 11)
- IL6 (interleukin 6)
- INPP5J (inositol polyphosphate-5-phosphatase J)
- INPP5K (inositol polyphosphate-5-phosphatase K)
- LATS1 (large tumor suppressor kinase 1)
- LIF (LIF interleukin 6 family cytokine)
- MAD2L2 (mitotic arrest deficient 2 like 2)
- MIF (macrophage migration inhibitory factor)
- MLXIPL (MLX interacting protein like)
- NCK1 (NCK adaptor protein 1)
- NCK2 (NCK adaptor protein 2)
- NTF3 (neurotrophin 3)
- NTRK2 (neurotrophic receptor tyrosine kinase 2)
- NTRK3 (neurotrophic receptor tyrosine kinase 3)
- OPRD1 (opioid receptor delta 1)
- OSM (oncostatin M)
- PAK1 (p21 (RAC1) activated kinase 1)
- PAQR3 (progestin and adipoQ receptor family member 3)
- PARK7 (Parkinsonism associated deglycase)
- PDCD10 (programmed cell death 10)
- PDE4D (phosphodiesterase 4D)
- PFN2 (profilin 2)
- PHIP (PHIP subunit of CUL4-Ring ligase complex)
- PIK3CA (phosphatidylinositol-4,5-bisphosphate 3-kinase catalytic subunit alpha)
- PINK1 (PTEN induced kinase 1)
- PLCL1 (phospholipase C like 1 (inactive))
- PLCL2 (phospholipase C like 2)
- PPM1F (protein phosphatase, Mg2+/Mn2+ dependent 1F)
- PPP1R15A (protein phosphatase 1 regulatory subunit 15A)
- PRKD1 (protein kinase D1)
- PRKD2 (protein kinase D2)
- RACK1 (receptor for activated C kinase 1)
- RAF1 (Raf-1 proto-oncogene, serine/threonine kinase)
- RAPGEF3 (Rap guanine nucleotide exchange factor 3)
- RIPK2 (receptor interacting serine/threonine kinase 2)
- SFRP2 (secreted frizzled related protein 2)
- SMAD7 (SMAD family member 7)
- SMYD3 (SET and MYND domain containing 3)
- SNCA (synuclein alpha)
- SPRY2 (sprouty RTK signaling antagonist 2)
- SPTBN4 (spectrin beta, non-erythrocytic 4)
- TBK1 (TANK binding kinase 1)
- TEK (TEK receptor tyrosine kinase)
- TENM1 (teneurin transmembrane protein 1)
- TERF2IP (TERF2 interacting protein)
- TGFB1 (transforming growth factor beta 1)
- TNF (tumor necrosis factor)
- TXN (thioredoxin)
- UCN (urocortin)
- VEGFA (vascular endothelial growth factor A)
- WNT3A (Wnt family member 3A)
- WNT5A (Wnt family member 5A)

Gene list: regulation of peptidyl-serine phosphorylation
Any process that modulates the frequency, rate or extent of the phosphorylation of peptidyl-serine. (Gene Ontology, GO_0033135)
Link: http://amigo.geneontology.org/amigo/term/GO:0033135
